kidney cysts
Mus musculus (genes given as human orthologs), Harmonizome dataset MPO Gene-Phenotype Associations

Link: http://www.informatics.jax.org/searches/Phat.cgi?id=MP:0003675
Set type: phenotype
Association: gene-phenotype associations from phenotyping studies of knockout mice
Measurement: association by various assays depending on phenotype

Genes (104):
PKD1 INPP5E LAMA5 SALL1 IFT140 BCL2 DNAH5 AQP2 ITGA3 XYLT2 PDSS2 HOXA13 PAX2 SPRY1 LZTS2 TP63 CLDN16 GDNF ARL3 NPHS1 BMP7 BICC1 NEK8 TFAP2B GLIS3
MTSS1 NPHP3 CHRNA3 CCDC39 AQP11 BMP4 WDPCP FLCN TBC1D32 FMN1 GPC3 PKHD1 DCHS1 TSC2 NEK1 KIRREL1 PTK7 UMOD LIN7C TNS1 PDGFRB PDCD4 LGMN SLC2A9 LRP2
TOM1L2 DNM2 DACT1 INVS TTC21B NFIA TSC1 PTGS2 NDST1 CYS1 CXCR4 CRB3 DNAH11 WT1 UOX MKS1 CPLANE1 LTBP1 PTGIS TMEM67 ROBO2 B9D1 BDKRB2 ACE IFT88
WNT9B GLIS2 WWTR1 CEP290 CDKN2C DLG5 LAMC1 RET GRIP1 MAFB CC2D2A AGTR2 BBS4 ARHGDIA CRIM1 FRAS1 OVOL1 PKD2 CNTRL DCTN5 TBX6 VHL LGR4 SDCCAG8 FAT4
ROBO1 ZBTB14 BBS2 PLXND1
